# CA13_163, allen brain

Organism: Homo sapiens
Source: Human Reference Atlas ASCT+B tables
Organ: allen brain
References: Siletti, Kimberly et al. 2022. "Transcriptomic diversity of cell types across the adult human brain." bioRxiv. https://doi.org/10.1101/2022.10.12.511898; https://doi.org/10.1101/2022.10.12.511898

Gene markers (2):
AC004862.6, POSTN

Located in: amygdaloid complex
